# Witteveen-Kolk syndrome

Organism: Danio rerio
Source: Alliance of Genome Resources disease annotations
Evidence codes: IEA electronic annotation

An autosomal dominant intellectual developmental disorder characterized by distinctive facial features, microcephaly, short stature, and mildly impaired intellectual development with delayed cognitive and motor development and subtle anomalies on MRI-brain imaging that has material basis in heterozygous mutation in the SIN3A gene on chromosome 15q24.

Associated genes (2):
- sin3aa (SIN3 transcription regulator family member Aa): implicated via orthology, IEA based on SIN3A (Hsa)
- sin3ab (SIN3 transcription regulator family member Ab): implicated via orthology, IEA based on SIN3A (Hsa)

Identifier: DOID:0070803
Synonyms: SIN3A-RELATED DISORDERS; WITKOS
Parent terms: is a autosomal dominant intellectual developmental disorder
